# regulation of cellular localization

Organism: Homo sapiens
Source: Gene Ontology annotations
Aspect: biological process
Further genes annotated only to more specific terms: 491
Evidence codes: IBA biological aspect of ancestor; IEA electronic annotation; IMP mutant phenotype

Any process that modulates the frequency, rate or extent of a process in which a cell, a substance, or a cellular entity is transported to, or maintained in a specific location within or in the membrane of a cell.

Genes annotated directly (2):
- HNRNPAB (heterogeneous nuclear ribonucleoprotein A/B): involved in, IEA
- CAMK2D (calcium/calmodulin dependent protein kinase II delta): involved in, IMP PMID:17179159

Genes annotated directly: involved in, IBA (4):
KIAA1614, PARD6A, PARD6B, PARD6G

Identifier: GO:0060341
Synonyms: regulation of cellular localisation
Parent terms: is a regulation of localization; is a regulation of cellular process
Regulates: regulates cellular localization
Child terms with annotated genes: regulation of calcium ion transport into cytosol (17); regulation of intracellular transport (245); regulation of insulin secretion involved in cellular response to glucose stimulus (56); regulation of protein targeting to membrane (30); regulation of postsynaptic neurotransmitter receptor diffusion trapping (3); regulation of plasma membrane raft polarization (1); regulation of iron ion import across plasma membrane (4); regulation of protein localization to membrane (171); regulation of ribonucleoprotein complex localization (10)
